Defective apolipoprotein B-100
Homo sapiens, Enrichr library Rare Diseases GeneRIF Gene Lists

Set type: genes associated with a disease
Resource: https://www.ncbi.nlm.nih.gov/gene/about-generif

Genes (10):
- PCSK9 (proprotein convertase subtilisin/kexin type 9)
- APOB (apolipoprotein B)
- APOE (apolipoprotein E)
- MAPK1 (mitogen-activated protein kinase 1)
- LCAT (lecithin-cholesterol acyltransferase)
- MAP2K2 (mitogen-activated protein kinase kinase 2)
- APOA1 (apolipoprotein A1)
- LDLR (low density lipoprotein receptor)
- MAP2K1 (mitogen-activated protein kinase kinase 1)
- AADAC (arylacetamide deacetylase)
